lipoyl(octanoyl) transferase activity
Arabidopsis thaliana, Gene Ontology annotations

Catalysis of the reaction: L-lysyl-[protein] + octanoyl-[ACP] = H+ + holo-[ACP] + N6-octanoyl-L-lysyl-[protein].

Identifier: GO:0033819
Synonyms: lipoate/octanoate transferase activity; lipoyl (octanoyl)-acyl carrier protein:protein transferase activity; lipoyl (octanoyl)-acyl-carrier-protein-protein N-lipoyltransferase activity; octanoyl-acyl carrier protein-protein N-octanoyltransferase activity; octanoyl-acyl-carrier-protein-protein N-octanoyltransferase activity; octanoyl-acyl-carrier-protein:protein N-octanoyltransferase activity
Parent terms: is a acyltransferase activity, transferring groups other than amino-acyl groups; is a catalytic activity, acting on a protein
Aspect: molecular function
Evidence codes: EXP inferred from experiment; IBA biological aspect of ancestor; IDA direct assay; IEA electronic annotation

Genes annotated directly (3):
- AT4G31050 (Biotin/lipoate A/B protein ligase family): enables, EXP PMID:11602263; IEA; IBA
- LIP2 (lipoyltransferase 2): enables, IDA PMID:11427685; IEA; IBA
- AT1G47578 (Biotin/lipoate A/B protein ligase family): enables, EXP PMID:23581459; IEA; IBA
